ZBTB46 (zinc finger and BTB domain containing 46)
Homo sapiens, ChEA3 tissue library, urinary

Content: genes co-expressed with the factor in samples of this tissue

Co-expressed genes (300):
SIX5, ZFTA, TRIL, SMO, SSPOP, MAPK8IP1, NR2F1, TRABD2B, HOXC10, SLC22A17, DENND6B, TSPOAP1, TTC28, MYO15B, CROCC, AC009336.19, RTL5, CACNA1H, DCHS1, NFATC4, CDK3, RP11-1212A22.4, BAHCC1, SEMA6C, HOXD3,
ARHGEF17, BOC, ROR2, VPS51, HOXA3, HOXD4, SSBP3, DLG4, IQSEC3, FOXC2, HOXA4, PKDCC, CNTFR, PAX2, FBN3, SHC2, GPR162, ZSCAN18, JUND, EFS, ADAMTS10, HOXD9, NPIPP1, ITGA8, NR2F2,
CH17-5A7.1, TMEM178A, NRXN2, TSC2, SMARCD3, CRTC1, TEAD2, NOP53, ZNF316, ARMC5, ZNF423, MST1, SOBP, HOXA5, PTMS, B4GALNT4, PALM, TRPM5, NAB2, HOXC4, PLEKHG2, COL26A1, ERF, SAMD11, REC8,
SLC25A29, EBF4, GPR173, GRAMD1A, PCBP4, RARA, SPPL2B, DMPK, ZNF385C, HOXD10, PRDM11, RNF166, KCNE5, EVL, PTOV1, MIB2, VASH1, SGSM2, PCDHGC3, PHF1, ARHGAP33, HOXC6, NCAM1, HOXC5, IL11RA,
MEIS1, AP000347.4, ZNF362, DAAM2, PRRT2, ASMTL, TNS2, ZBED1, HEXD, GTF2IRD2B, UNCX, CPAMD8, POMT1, DTX3, MATCAP1, LRRC4B, SPSB3, AC138969.4, CDH20, SSBP4, CDK10, ZSCAN1, ZNF467, PCOLCE, GLIS2,
CCDC154, KCNH2, ADGRA2, ZBED3, RCN1P2, ZNF516, TMEM200C, PCED1A, COL9A2, HIC1, C20orf96, GABBR1, ANO8, PLPPR3, LTBP3, KNDC1, FXYD6, SYNGAP1, WDR86, HIP1R, DDAH2, GIGYF1, RIMBP2, GDNF, MMP23B,
DPP6, TEN1-CDK3, TMEM98, ST8SIA2, AGAP4, DGKK, NLGN2, EYA1, LRCH4, EGFLAM, IFT140, HOXD11, ADGRL1, SCARF2, LZTS2, FGF17, OR7E126P, MEIS2, PACS2, TBKBP1, FIZ1, AKAP8L, ECEL1, ZNF618, SH2B1,
TCF7L1, HDAC6, UBALD1, WT1, HOXB5, LMF1, HOXB6, GLI1, AGER, SLIT1, HSPA12B, PLEKHG4B, ST6GALNAC6, RIPOR1, ATN1, EMID1, AUTS2, NPIPA1, SPOCK2, RHPN1, PKD1, UNC5C, COL9A1, NINL, MYADM,
CACFD1, NUMA1, YJU2B, CDH24, COL11A2, SETBP1, SIX2, ARHGEF40, NGFR, BACE1, FBXL7, NEURL4, PDGFRB, CELF6, PLEKHO1, MSH5-SAPCD1, ST6GALNAC4P1, EMILIN1, OXER1, BRSK1, HOXA11, RING1, MEOX1, SEMA4C, TAF1C,
RP11-106M3.2, APBB3, SULT1A3, CASP9, KLHL22, OSBPL5, MFAP2, OBSL1, WASF3, WHR1, SNCAIP, CCDC88C, MAN2C1, ITFG2, DBH, FAM171A2, C2CD4C, CLSTN3, ITM2C, ITGA9, AC011043.1, EFEMP2, DOC2B, ATG4B, SRF,
NAV2, SCX, PRSS50, CCDC180, CFAP91, PLCG1, SCNN1D, ABCA2, ZNF135, COL13A1, FBXO31, IFT122, UNC119B, ARL6IP4, GRIK5, NCKAP5L, ADAMTS7, NPAS4, INPPL1, MAGED4B, ELFN1, PER1, KIF26B, SALL1, RRP7BP,
ADAMTS13, OR2A9P, COG7, ZCCHC24, BCAM, LRRC75B, EVA1B, PICK1, CPXM1, HOXB3, NAA60, TCEA2, GAL3ST3, PIANP, BMPER, NNAT, NREP, NPR1, NOL4L, COL2A1, MDK, RP13-608F4.5, MEX3A, CLIP3, SHD
